CRYGB (Homo sapiens): relations recorded in MSigDB transcription factor motif sets

CRYGB has its expression controlled by ETS2; FOXJ2; PAX2; POU2F1; STAT4; STAT6.